Gene set: SAOS-2_cell
Species: Homo sapiens
Database: Enrichr library Jensen TISSUES
Set type: genes or proteins expressed in a tissue or cell type
Resource: http://tissues.jensenlab.org/

Genes (28):
- IPO8 (importin 8)
- CDK2 (cyclin dependent kinase 2)
- SPARC (secreted protein acidic and cysteine rich)
- E2F4 (E2F transcription factor 4)
- U2
- IBSP (integrin binding sialoprotein)
- ENPP3 (ectonucleotide pyrophosphatase/phosphodiesterase 3)
- BGLAP (bone gamma-carboxyglutamate protein)
- IGFBP4 (insulin like growth factor binding protein 4)
- MYBL2 (MYB proto-oncogene like 2)
- ARHGAP28 (Rho GTPase activating protein 28)
- SOST (sclerostin)
- RNA5S1 (RNA, 5S ribosomal 1)
- IGF1 (insulin like growth factor 1)
- CDKN1A (cyclin dependent kinase inhibitor 1A)
- TP53 (tumor protein p53)
- MMP2 (matrix metallopeptidase 2)
- PTHLH (parathyroid hormone like hormone)
- MDM2 (MDM2 proto-oncogene)
- BMP2 (bone morphogenetic protein 2)
- RB1 (RB transcriptional corepressor 1)
- SPP1 (secreted phosphoprotein 1)
- TNFRSF11B (TNF receptor superfamily member 11b)
- RBL1 (RB transcriptional corepressor like 1)
- CASP3 (caspase 3)
- SP7 (Sp7 transcription factor)
- PTH (parathyroid hormone)
- TNFSF11 (TNF superfamily member 11)
